Set: CTTNBP2NL
Species: Homo sapiens
Database: Harmonizome dataset NURSA Protein-Protein Interactions
Description: CTTNBP2 N-terminal like.  (NCBI Entrez Gene Database, 55917)
Link: http://www.ncbi.nlm.nih.gov/gene/55917
Set type: interacting protein
Association: protein-protein associations by co-occurrence of proteins in complexes recovered using IP-MS
Measurement: protein complex by immuno-precipitation followed by mass spectrometry

Genes (7):
- STRN (striatin)
- STRN3 (striatin 3)
- STRN4 (striatin 4)
- MOB4 (MOB family member 4, phocein)
- STRIP1 (striatin interacting protein 1)
- PPP2R1B (protein phosphatase 2 scaffold subunit Abeta)
- PPP2R1A (protein phosphatase 2 scaffold subunit Aalpha)
